ZFP64 (ZFP64 zinc finger protein)
Homo sapiens, ChEA3 tissue library, innate immunity

Content: genes co-expressed with the factor in samples of this tissue

Co-expressed genes (300):
CEP78, BIVM, RBBP4, MTA3, CSTPP1, KBTBD7, BBX, MBD5, HERC2P3, ARB2A, PLA2G12A, ZNF37BP, CEP57, TMEM231, SSBP2, ZNF512, LRRC37A2, BMPR1A, MICAL3, ZNF253, ZFP14, TSEN2, SCRN3, TLCD5, TNRC6B,
SCAI, JHY, GPR137C, NEK1, ZNF714, DISP2, CCP110, HUNK, NXPE3, SANBR, POPDC1, PAAF1, FAM161A, FOXRED2, MAPDA, SNRNP200, DYNC2LI1, GNB5, PDS5B, EPHB4, SARM1, CCNB1IP1, KCTD1, ZNF470, RP1-283E3.4,
ZNF154, IFT81, ZFP30, DNAJC18, USP54, ALDH5A1, RYR3, PALMD, C17orf75, C12orf76, ZMYM3, IPO9, CFAP263, ZNF445, BCKDHB, ZC3H14, DFFA, PPIL6, C3orf70, C1QTNF6, CCDC180, RNF170, TUNAR, ATXN10, ZNF471,
ZNF286A, RPRD2, ZNF292, STARD9, XKR4, GAREM2, TNFRSF19, E2F5, SLC35E2A, FBXO25, ZNF785, PLCE1, PLCD3, LINC02210, LRRC37A3, EHMT2, ACTR3B, RABL2A, TTC8, AFF3, PANK1, SCN1A, ZNF605, STK33, CAMKMT,
ZNF74, CDH8, DENR, ZNF677, TCEANC2, BBS1, CEP97, SLC35E2B, CAPRIN1, ZNF250, LRRC27, DPY19L3, GARRE1, CEP112, CSPG4P12, BRD3OS, ASAP3, FUT8, CCDC90B, ZNF8, SLC7A14, AMN1, TBC1D24, MATN2, FAM216A,
PCDHA10, FAM227A, ERBB2, PPIL3, ARHGEF9, CSNK2A1, SMARCA2, PCMTD2, MACROD2, FTO, TMEM106B, FBXW8, CENPV, PRDM5, SNAPC3, TRPM3, CTPS2, CAV2, PM20D2, FAM117B, GABRG3, ZHX3, NHLRC2, KBTBD6, ARID1B,
PCDHA4, GSTCD, PDCD4, RPGRIP1L, LRRC49, ZC3H6, PAIP2B, PAFAH1B3, KHDRBS2, IFT22, HMG20A, TMEM67, NONO, ZNF770, ZNF568, TPR, CLASP1, SLC29A4, RIMKLA, SHANK2, MRTFB, RHOJ, WDR17, TMEM130, MBTD1,
SYT5, HP1BP3, SKA2, RPAIN, KIAA1143, DDHD2, SIN3A, LRRTM4, NSD2, RCOR3, EPN2, DENND5B, TMEM8B, FUT9, MIGA1, SGSM1, GNAL, SVOP, RALGPS2, AKAP9, LARGE1, GPR173, CHST9, CFL2, CNTNAP3B,
SNTG1, HACE1, CBFA2T2, GJC1, ARHGDIG, ARHGAP19, FOXK1, PPP1R12B, MTCL2, RIPOR2, SAMD5, SMC1A, CAMK2G, SENP7, FAM185A, P3H4, PAWR, LRRC37BP1, RCCD1, ZNF385D, ZNF483, IFT38, EEF1G, GABRB3, CFAP298,
HECW1, ZNF738, HIP1R, GPR12, EIF4G3, TBL1XR1, KIF27, KAT6B, CELF2, CROCCP3, MRPL42, KNOP1, DPH5, RP11-33B1.1, RNF20, SMARCC2, EFCAB7, USP49, DAG1, NEGR1, PSPH, KLHL23, RHPN2, HNRNPR, MPPED2,
ZNF549, CLCC1, USP48, TMEM98, SULT1C4, IK, DLGAP1, PSIP1, KIAA1958, KLHL7, PYGO1, CCDC191, ARSK, OBSL1, ASCC1, VGLL4, DMD, OBI1, ZBTB37, FBXO21, CRB1, MINDY2, PLEKHG4B, PCSK2, SCAPER,
NF1, HACD3, AARS1, CASC3, NAA40, CBX5, HERC2, VLDLR, CHRNA7, ZKSCAN1, SYTL2, RNFT2, RERE, AS3MT, GPRASP3, UBXN2B, GLG1, MAP3K9, ATRX, RALGPS1, RP11-722G7.1, RFTN2, HLTF, CEP89, TTLL7
